# positive regulation of flocculation

Organism: Schizosaccharomyces pombe
Source: Gene Ontology annotations
Aspect: biological process
Evidence codes: IGI genetic interaction; IMP mutant phenotype

Any process that activates or increases the frequency, rate or extent of flocculation.

Genes annotated directly (6):
- cbf12 (DNA-binding transcription factor, CBF1/Su(H)/LAG-1 family Cbf12): involved in, IMP PMID:23236291
- mub1 (MYND-type zinc finger protein Mub1): involved in, IGI with scr1 (happens during cellular response to glucose starvation) PMID:35924983
- amk2 (serine/threonine protein kinase AMPK (beta) regulatory subunit Amk2): involved in, IGI with scr1 (happens during cellular response to glucose starvation) PMID:35924983
- sds23 (protein sds23): involved in, IGI with scr1 (happens during cellular response to glucose starvation) PMID:35924983
- ubr1 (N-end-recognizing protein, UBR ubiquitin-protein ligase E3 Ubr1): involved in, IGI with scr1 (happens during cellular response to glucose starvation) PMID:35924983
- mbx2 (MADS-box transcription factor): involved in, IMP PMID:23236291

Identifier: GO:1900735
Synonyms: up regulation of flocculation; up regulation of flocculation via cell wall protein-carbohydrate interaction; up-regulation of flocculation; up-regulation of flocculation via cell wall protein-carbohydrate interaction; upregulation of flocculation; upregulation of flocculation via cell wall protein-carbohydrate interaction
Parent terms: is a positive regulation of cell-cell adhesion; is a regulation of flocculation
Regulates: positively regulates flocculation
